Organism: Saccharomyces cerevisiae S288C
Source: Alliance of Genome Resources disease annotations
Evidence codes: IEA electronic annotation

Associated genes (1):
- PRP3 (U4/U6-U5 snRNP complex subunit PRP3): implicated via orthology, IEA based on PRPF3 (Hsa), Prpf3 (Mmu)

Disease: retinitis pigmentosa 18
A retinitis pigmentosa that has material basis in mutation in the PRPF3 gene on chromosome 1q21.
Identifier: DOID:0110356
Synonyms: PRPF3-related condition; PRPF3-RELATED DISORDERS; RP18
Parent terms: is a autosomal dominant disease; is a retinitis pigmentosa
